# 16951165-Table1b

Organism: Homo sapiens
Source: Harmonizome dataset GeneSigDB Published Gene Signatures
Set type: PubMedID
Association: gene-PubMedID associations by PubMedID of publication reporting gene signature
Measurement: association by data aggregation

Genes (28):
- MAP3K8 (mitogen-activated protein kinase kinase kinase 8)
- HSPH1 (heat shock protein family H (Hsp110) member 1)
- SERPINI1 (serpin family I member 1)
- YY1 (YY1 transcription factor)
- GABRR1 (gamma-aminobutyric acid type A receptor subunit rho1)
- SEL1L (SEL1L adaptor subunit of SYVN1 ubiquitin ligase)
- TIAM1 (TIAM Rac1 associated GEF 1)
- GHRL (ghrelin and obestatin prepropeptide)
- CKM (creatine kinase, M-type)
- GFI1 (growth factor independent 1 transcriptional repressor)
- CD247 (CD247 molecule)
- AQP9 (aquaporin 9)
- DNTT (DNA nucleotidylexotransferase)
- CDK14 (cyclin dependent kinase 14)
- PRKDC (protein kinase, DNA-activated, catalytic subunit)
- KRT13 (keratin 13)
- PRKD1 (protein kinase D1)
- TCF7 (transcription factor 7)
- PLPP1 (phospholipid phosphatase 1)
- CLCN7 (Cl-/H+ antiporter 7)
- PGLYRP1 (peptidoglycan recognition protein 1)
- ABI1 (abl interactor 1)
- GUCA2A (guanylate cyclase activator 2A)
- SLFN12 (schlafen family member 12)
- ASH2L (ASH2 like, histone lysine methyltransferase complex subunit)
- MRAS (muscle RAS oncogene homolog)
- CEP68 (centrosomal protein 68)
- SLC16A7 (solute carrier family 16 member 7)

Study: PMID:16951165
Link: http://genesigdb.org/genesigdb/signaturedetail.jsp?signatureId=16951165-Table1b
